Organism: Xenopus tropicalis
Source: Alliance of Genome Resources disease annotations
Evidence codes: IEA electronic annotation

Associated genes (1):
- dpm2 (dolichyl-phosphate mannosyltransferase polypeptide 2, regulatory subunit): implicated via orthology, IEA based on DPM2 (Hsa)

Disease: congenital disorder of glycosylation Iu
A congenital disorder of glycosylation I that is characterized by respiratory distress and severe hypotonia at birth, severe global developmental delay, early-onset intractable seizures, myopathic fascies with craniofacial dysmorphism (trigonocephaly/progressive microcephaly, low anterior hairline, arched eyebrows, hypotelorism, strabismus, small nose, prominent philtrum, thin upper lip, high-arched palate, micrognathia, malocclusion), severe, congenital flexion joint contractures and elevated serum creatine kinase levels and has material basis in homozygous or compound heterozygous mutation in the DPM2 gene on chromosome 9q34.
Identifier: DOID:0080571
Synonyms: CDG1U; CDG IU; CDGIU; congenital disorder of glycosylation 1u; congenital disorder of glycosylation type 1U; congenital disorder of glycosylation, type Iu
Parent terms: is a congenital disorder of glycosylation type I; is a autosomal recessive disease
